microRNA set: mRNA 3'-end processing by stem-loop binding and cleavage (GO:0006398)
Species: Mus musculus
Database: miEAA, GO Annotations indirect mature

microRNAs (13):
- mmu-miR-26a-5p
- mmu-miR-3470a
- mmu-miR-3071-5p
- mmu-miR-3064-5p
- mmu-miR-1198-3p
- mmu-miR-1895
- mmu-miR-3087-3p
- mmu-miR-505-5p
- mmu-miR-3085-3p
- mmu-miR-129-5p
- mmu-miR-692
- mmu-miR-5125
- mmu-miR-1896
